eating variant WBPhenotype:0002056
Caenorhabditis elegans, WormEnrichr library Phenotypes WormBase 2018

Set type: genes associated with a phenotype

Genes (15):
- ceh-19 (Homeobox protein ceh-19)
- eat-10
- eat-13
- eat-14
- eat-15
- eat-16 (RGS domain-containing protein;Regulator of G-protein signaling 7)
- eat-17 (Rab GTPase-activating protein eat-17)
- eat-18 (uncharacterized protein)
- eat-2 (Neuronal acetylcholine receptor subunit eat-2)
- eat-4 (Major facilitator superfamily (MFS) profile domain-containing protein;putative vesicular glutamate transporter eat-4)
- eat-8
- egl-19 (Voltage-dependent L-type calcium channel subunit alpha)
- gpb-2 (Guanine nucleotide-binding protein subunit beta-2)
- lev-10 (CUB domain-containing protein)
- unc-26 (Synaptojanin)
